# cel-miR-2218b

Organism: Caenorhabditis elegans
Source: TargetScan Worm 6.2
Method: predicted from conserved seed matches in 3' UTRs; 8mer sites are usually the strongest, then 7mer-m8 and 7mer-A1

Predicted targets with a conserved site (92):
K08B12.3 F35H12.6 C15C8.8 phosphotransferase C50C3.1 acs-16 zip-3 ZK829.9 F49C12.7 nhr-49 nlp-49 marc-5 F38B6.3 C33A12.3 mstr-1 sel-7 hrpa-2 W07G4.5 sesn-1 grl-8 prk-2 mdt-28 sptf-3 M03B6.3 cpsf-3
pat-9 R02F2.1 cdc-42 lmtr-2 F53C11.4 dnj-14 his-63 row-1 R11F4.3 clec-180 rgl-1 sma-5 gmeb-2 F54B11.5 alg-1 tba-9 gst-21 glb-24 Y9C9A.8 pdf-2 unc-40 nspg-13 paa-1 nhr-40 F56A11.4
srv-1 F42H10.3 mca-3 gon-1 dmsr-1 Y66D12A.24 sax-2 M03E7.3 lpr-3 C52D10.1 gpdh-2 M60.7 ccpp-1 vps-32.1 grl-16 T27A10.6 pak-2 lin-14 icd-1 ddr-2 hadb-1 dpy-2 F44D12.2 oma-2 mrp-1
npr-4 adt-1 akap-1 pap-1 F59A1.6 C26B2.8 trap-1 act-5 F53A10.2 T25E4.1 Hexokinases Y43F8B.1 Y32F6A.4 F17C11.13 dgtr-1 F32D8.15 unc-73
